Set: Shortened RR Interval (MP:0010507)
Species: Mus musculus
Database: Enrichr library KOMP2 Mouse Phenotypes 2022
Set type: genes associated with a phenotype
Resource: https://www.mousephenotype.org/

Genes (12):
Arsj, Dipk1c, Ercc4, Fam161a, Fhod1, Fsd2, Gnb2, Kin, Mtg1, Prkab1, Rrad, Slc22a15
